Gene set: BIOCARTA_MELANOCYTE_PATHWAY
Species: Mus musculus
Database: MSigDB 2026.2.Mm, BioCarta pathways
Description: Melanocyte Development and Pigmentation Pathway

Members (7):
Ep300, Kitl, Kit, Creb1, Bcl2, Mitf, Rps6ka1
